# Brown-Vialetto-Van Laere syndrome 2

Organism: Homo sapiens
Source: Rat Genome Database disease ontology annotations
Evidence codes: IAGP association of genotype and phenotype

A Brown-Vialetto-Van Laere syndrome that is characterized by early childhood onset of sensorineural deafness, bulbar dysfunction, and severe diffuse muscle weakness and wasting of the upper and lower limbs and axial muscles, resulting in respiratory insufficiency and that has material basis in homozygous or compound heterozygous mutation in the SLC52A2 gene on chromosome 8q24.

Genes annotated directly (2):
- PEX6 (peroxisomal biogenesis factor 6): IAGP from ClinVar PMID:10408779; IAGP from ClinVar PMID:11873320; IAGP from ClinVar PMID:15542397; 5 more
- SLC52A2 (solute carrier family 52 member 2): IAGP from ClinVar; IAGP from OMIM; IAGP from ClinVar PMID:16199547; 11 more

Identifier: DOID:0080786
Synonyms: BVVLS2; riboflavin transporter deficiency, type 2; RTD2; SCABD2; spinocerebellar ataxia with blindness and deafness 2
Parent terms: is a Brown-Vialetto-Van Laere syndrome; is a autosomal recessive disease
